Arm dystonia
Homo sapiens, Human Phenotype Ontology gene annotations

A type of dystonia (abnormally increased muscular tone causing fixed abnormal postures) that affects muscles of the arms.

Identifier: HP:0031960
Parent terms: is a Limb dystonia

Genes with this phenotype in their diseases (24):
- ERLIN1 (ER lipid raft associated 1): Juvenile amyotrophic lateral sclerosis (ORPHA:300605, frequent)
- ANO3 (anoctamin 3): dystonia 24 (OMIM:615034, 4/8)
- SYNE1 (spectrin repeat containing nuclear envelope protein 1): Juvenile amyotrophic lateral sclerosis (ORPHA:300605, frequent); Autosomal recessive ataxia, Beauce type (ORPHA:88644, occasional)
- UBQLN2 (ubiquilin 2): Juvenile amyotrophic lateral sclerosis (ORPHA:300605, frequent)
- PI4K2A (phosphatidylinositol 4-kinase type 2 alpha): neurodevelopmental disorder with hyperkinetic movements, seizures, and structural brain abnormalities (OMIM:620732, 3/3)
- DLAT (dihydrolipoamide S-acetyltransferase): Pyruvate dehydrogenase E2 deficiency (ORPHA:79244, frequent)
- ATP13A2 (ATPase cation transporting 13A2): Juvenile amyotrophic lateral sclerosis (ORPHA:300605, frequent)
- TARDBP (TAR DNA binding protein): Juvenile amyotrophic lateral sclerosis (ORPHA:300605, frequent)
- SPG11 (SPG11 vesicle trafficking associated, spatacsin): Juvenile amyotrophic lateral sclerosis (ORPHA:300605, frequent)
- GNE (glucosamine (UDP-N-acetyl)-2-epimerase/N-acetylmannosamine kinase): Juvenile amyotrophic lateral sclerosis (ORPHA:300605, frequent)
- SPTLC1 (serine palmitoyltransferase long chain base subunit 1): Juvenile amyotrophic lateral sclerosis (ORPHA:300605, frequent)
- TRMT2B (tRNA methyltransferase 2B): Juvenile amyotrophic lateral sclerosis (ORPHA:300605, frequent)
- FTL (ferritin light chain): Neuroferritinopathy (ORPHA:157846, occasional)
- ALS2 (alsin Rho guanine nucleotide exchange factor ALS2): Juvenile amyotrophic lateral sclerosis (ORPHA:300605, frequent); amyotrophic lateral sclerosis type 2, juvenile (OMIM:205100, 1/3)
- ATP1A3 (ATPase Na+/K+ transporting subunit alpha 3): cerebellar ataxia-areflexia-pes cavus-optic atrophy-sensorineural hearing loss syndrome (OMIM:601338, 1/1)
- SGCE (sarcoglycan epsilon): myoclonic dystonia 11 (OMIM:159900, 2/4)
- FUS (FUS DNA/RNA binding protein): Juvenile amyotrophic lateral sclerosis (ORPHA:300605, frequent)
- VPS16 (VPS16 core subunit of CORVET and HOPS complexes): dystonia 30 (OMIM:619291, 3/19)
- SIGMAR1 (sigma receptor chaperone 1): Juvenile amyotrophic lateral sclerosis (ORPHA:300605, frequent)
- KMT2B (lysine methyltransferase 2B): Dystonia 28 (ORPHA:589618, occasional)
- AOPEP (aminopeptidase O (putative)): dystonia 31 (OMIM:619565, 5/5)
- SORD (sorbitol dehydrogenase): Juvenile amyotrophic lateral sclerosis (ORPHA:300605, frequent)
- PGBD5 (piggyBac transposable element derived 5): neurodevelopmental disorder with seizures, hypotonia, and variable spasticity (OMIM:621482, 1/1)
- SPTLC2 (serine palmitoyltransferase long chain base subunit 2): Juvenile amyotrophic lateral sclerosis (ORPHA:300605, frequent)
